FRAGILE X TREMOR/ATAXIA SYNDROME
Homo sapiens, Enrichr library DisGeNET

Set type: genes associated with a disease
Resource: https://www.disgenet.org

Genes (46):
APOE, ATM, ATXN10, BEAN1, C9orf72, CDK5, DAXX, DGCR8, DIP2B, DROSHA, ELK3, EXOSC7, FMR1, FXN, GRM5, HDAC3, IL10, IL13, IRF2BPL, KHDRBS1, LMNA, MAK16, MIR221, MIR424, MIR574,
MTOR, MTR, NUFIP2, PLA2G1B, PLA2G2A, PLA2G6, PLB1, PNO1, PPP2R2B, PTBP1, PTTG1, RAN, RBMS3, SCA32, SGCA, SLC1A3, SRRM2, TARDBP, TK2, UBR4, YWHAZ
